Organism: Homo sapiens
Source: Gene Ontology annotations
Aspect: cellular component
Evidence codes: IEA electronic annotation

Genes annotated directly (1):
- GNRH1 (gonadotropin releasing hormone 1): located in, IEA

GO term: neurosecretory vesicle
A large cytoplasmic membrane-bounded vesicle with an electron dense granular core, up to 150-200 nm in diameter, found in neurosecretory cells in the hypothalamus.
Identifier: GO:1990008
Parent terms: is a granular vesicle
